DEAFNESS, AUTOSOMAL RECESSIVE (disorder)
Homo sapiens, DisGeNET, curated associations

UMLS: C1846647
Class: Disease or Syndrome

Associated genes (13):
- GJB2 (gap junction protein beta 2): score 0.40; CLINGEN; 8 papers
- GJB3 (gap junction protein beta 3): score 0.40; GENOMICS_ENGLAND; 1 papers
- CDH23 (cadherin related 23): score 0.32; GENOMICS_ENGLAND; 0 papers
- PDZD7 (PDZ domain containing 7): score 0.31; CLINGEN; 10 papers
- ADCY1 (adenylate cyclase 1): score 0.30; CLINGEN; 1 papers
- EPS8 (EGFR pathway substrate 8, signaling adaptor): score 0.30; CLINGEN; 6 papers
- TRIOBP (TRIO and F-actin binding protein): score 0.30; CLINGEN; 8 papers
- DMXL2 (Dmx like 2): score 0.30; CLINGEN; 2 papers
- WBP2 (WW domain binding protein 2): score 0.30; CLINGEN; 1 papers
- CLIC5 (CLIC family member 5): score 0.30; CLINGEN; 3 papers
- PNPT1 (polyribonucleotide nucleotidyltransferase 1): score 0.30; CLINGEN; 1 papers
- TMEM132E (transmembrane protein 132E): score 0.30; CLINGEN; 1 papers
- PTPRQ (protein tyrosine phosphatase receptor type Q): score 0.30; CLINGEN; 8 papers
